# Stromal cells, Heart

Organism: Homo sapiens
Source: ScType database
Tissue: Heart

Expressed markers (15):
ABCA10, AGTR2, CCL11, CILP, DPT, LPAR4, LUM, MFAP5, NRK, PDGFRA, RP11-31K23.2, RP11-60A8.1, RP11-71N10.1, RTL3, SCARA5
